microRNA set: OR1L3
Species: Homo sapiens
Database: miEAA, miRTarBase mature

microRNAs (2):
- hsa-miR-764
- hsa-miR-8485
